GO term: glutathione binding
Species: Dictyostelium discoideum
Database: Gene Ontology annotations
Description: Binding to glutathione; a tripeptide composed of the three amino acids cysteine, glutamic acid and glycine.
Identifier: GO:0043295
Parent terms: is a anion binding; is a modified amino acid binding; is a oligopeptide binding; is a sulfur compound binding
Aspect: molecular function
Evidence codes: IDA direct assay; ISS sequence or structural similarity

Genes annotated directly (3):
- grxA (hypothetical protein): enables, IDA PMID:16678813
- gshB (glutathione synthase): enables, ISS
- gsr (glutathione reductase): enables, IDA PMID:16678813
